Organism: Homo sapiens
Source: ChEA3 tissue library, endocrine glands
Content: genes co-expressed with the factor in samples of this tissue

Co-expressed genes (300):
WFIKKN2, G6PC3, CUEDC2, EFNA4, DALRD3, HACL2, SGF29, CLTB, PPIB, RNF167, RHBDD2, GPS1, HMGN5, MRPL41, PTDSS2, COASY, SLC45A1, TRAPPC1, PSEN2, RABGGTA, SLC5A2, ITPA, PGLS, TESK1, PYM1,
CCDC12, FOXS1, LYPLA2, AUP1, GORASP2, AC018755.16, DOK4, YIPF3, MRPS34, PTPMT1, HEXIM2, ROM1, DDRGK1, POLR2J, WBP2, CCDC106, RABEP2, SELENOS, FIZ1, TMEM219, ACBD4, B4GALT7, TCEA2, CTRB2, LMF2,
YJU2, PQBP1, KCNH2, PYCR2, COPS6, TMUB1, AAMP, PGAP2, PSMB4, CROCC2, PLD3, CREB3, SLC29A2, ADAMTS7, WBP4, RSPO1, RP4-740C4.5, RP11-426L16.10, USH1G, ADAMTS13, SEC61B, WDR18, PPFIA3, FAM174A, CTC-448F2.6,
MRPL58, PCBD1, VPS28, HSPB1, STX4, HOXC8, FBXL15, IL11RA, TMEM120A, NCLN, NDUFB10, TMEM9, WDR24, ING4, NAT14, NT5C, ZNF467, COQ8B, HSFX2, NDUFC2, THAP7, CLIP3, DECR1, PGD, DHRS13,
ACP2, CTD-2651C21.3, RP5-1132H15.3, KEAP1, GCHFR, ASPRV1, OTUD5, HSF1, EPX, NAA80, JAKMIP3, LMF1, CYP26A1, PPM1J, PHETA2, CCDC61, PCSK4, PGLYRP4, CBY1, ZNF223, CENPS, SLC25A11, SSR4, SURF1, AMHR2,
TMED1, PMM1, GPR108, MRM1, NELFE, GSTK1, MLF2, ARSA, INHA, UBE2M, DDX28, F8A1, RNF214, CAPZB, RP11-8L18.2, AC105342.1, CD63, SIRT4, MED11, ARPC5L, DRC4, PSENEN, TAF6, PWWP2B, MRPL2P1,
MED16, MRPL43, CACNG5, SIL1, AQP8, MRPL40P1, DNAJB2, IZUMO1R, EFNA3, KLK13, SSBP4, SNX17, TEX264, LSR, PVALEF, RP11-54C4.2, RP11-629O4.1, PPIL1P1, NOC4L, RNF31, NDUFB9, CST9, PNLDC1, CAPN10, LCE5A,
CPTP, C8orf74, RP11-440D17.5, TSEN34, LY6E, EIF4BP4, JOSD2, NECAP1P1, PNPLA4, CXCR5, SIGMAR1, TRBV6-1, DNAI2, RP11-401L13.4, SMPD1, NENFP2, EVX2, AC109829.1, USP11, ATP5IF1, RP11-47A17.2, SERPINH1P1, DGAT2L7P, PRR14, SNU13,
DDX54, OXLD1, NYAP1, AGTRAP, CHMP2A, NR2F6, IDH3B, PSMB10, CIB1, TFCP2, LRRC37A12P, PDK2, CTB-95D12.1, DNAJC4, ATPAF2, SHISA5, RFPL1, ENDOV, MSMB, GLOD5, SGSH, RP11-34H11.3, NRSN2, USP17L23, TRIM50,
KIF18BP1, FAM197Y9, THAP12P8, INTS15, PSMB1, GPAA1, OR52E1, TMEM187, KRT17P2, BEX5, PCGF2, RP11-636N17.1, RP11-116B19.2, ZNF428, AF146191.8, RP11-140C5.3, OPALIN, POLR2E, MYRFL, RPS16, TNFSF12, KCNJ18, ATP6AP1, FNTB, PRPF6,
TRADD, GRM5, DIRAS3, HAGH, RP11-10F11.2, CRACDL, RP11-266L9.3, CSTP2, MICC, SNX21, FAM27E2, SCYL1, CHRNB1, NIPSNAP1, BTBD6P1, RPL28, ATP6V0B, ENPP7P14, CCDC107, OR2A5, CYB5R3, UBA1, EMC9, TLE5, SORBS3,
CYB561D2, PPP2R1A, CTBP1, CCDC124, ADAM21P1, SEMA4G, NIT1, KAT5, DEFB127, CTD-2195M18.2, MEN1, AL590762.7, CORO1B, CYP4F9P, NAGLU, GARIN5A, GPR4, DDX11L2, GLIS2, RP11-419M24.1, CDK20, RP11-109L13.5, ABHD8, NMRAL1, ARSLP1

Transcription factor: ZNF213 (zinc finger protein 213)
